Organism: Homo sapiens
Source: Enrichr library Rare Diseases GeneRIF ARCHS4 Predictions
Set type: genes associated with a disease
Resource: https://www.ncbi.nlm.nih.gov/gene/about-generif

Genes (200):
AC013444.1, ACOD1, ACSL1, ADAM8, ADGRE2, ADGRE5, ADORA2A, ADPRH, AMPD3, AOAH, AP5B1, APOBR, AQP9, ARAP1, ARHGAP27, ARHGAP30, ARHGAP4, ARHGAP45, ARHGEF2, ARRB2, BCL3, C5AR1, CASP5, CCL3L3, CCR1,
CCR5, CCRL2, CD274, CD4, CD40, CD68, CEBPB, CFP, CLEC4E, CSF2RB, CSRNP1, CTSS, CXCL3, CXCL8, CYBA, CYTH1, CYTH4, DHX58, DOCK2, DOK3, EFHD2, EHBP1L1, EHD1, ELF4, ELL,
EMILIN2, FCGRT, FERMT3, FGR, FMNL1, FOSL2, GBP2, GMIP, GNAI2, GPR132, GPR84, GPSM3, GRAMD1A, GRK2, GRN, HCAR2, HCK, HCLS1, HELZ2, HK3, HLA-A, HLA-B, ICAM1, IER3, IFNGR2,
IL10, IL10RA, IL17RA, IL1B, IL27, IL6R, IRAK2, IRF1, IRF5, ITGAM, ITGAX, KDM6B, LAPTM5, LCP1, LCP2, LGALS9, LILRA6, LILRB1, LILRB2, LILRB3, LILRB4, LITAF, LRCH4, LYN, MAN2B1,
MAP2K3, MAPKAPK2, MGAT1, MMP19, MOB3C, MSC, MX2, MYD88, MYO1F, MYO1G, MYO9B, NADK, NBEAL2, NCF1, NCF1B, NCF1C, NCF2, NCF4, NFAM1, NFKB1, NFKB2, NFKBIE, NINJ1, NIPAL4, NLRP3,
NOD2, OASL, OGFR, OSCAR, PARVG, PFKFB3, PIK3AP1, PIK3R5, PILRA, PIM3, PLAUR, PLBD1, PLCB2, PLEK, PLEKHO1, PLEKHO2, PPP1R18, PRKCD, PTGS2, PTPN1, PTPN6, RASSF5, RELB, RELT, RHOG,
RIN3, RNF19B, RPS6KA1, SBNO2, SERPINB2, SH3BP1, SIGLEC1, SIGLEC9, SIRPA, SLAMF7, SLC15A3, SLC2A6, SLC43A2, SMAP2, SOCS1, SOCS3, SOD2, SPHK1, SPI1, SQOR, SRC, STAT5A, STAT6, STK40, STX11,
STXBP2, TAP1, TBXAS1, TCIRG1, TGFB1, THEMIS2, TICAM1, TLR2, TLR4, TLR8, TNF, TNFAIP2, TNFRSF14, TNFRSF1B, TNIP1, TOM1, TRAF1, TRIM25, TYMP, UNC13D, UNC93B1, VASP, VAV1, VSIR, ZC3H12A

Gene list: Neutropenia chronic familial
